Joubert Syndrome 2
Danio rerio, Alliance of Genome Resources disease annotations

A Joubert syndrome characterized by molar tooth sign on brain MRI, hypotonia, developmental delay, oculomotor apraxia, and breathing abnormalities that has material basis in mutation in the TMEM216 gene on chromosome 11q12.2.

Identifier: DOID:0110988
Synonyms: Cerebellooculorenal syndrome 2; CORS2; JBTS2; JOUBERT SYNDROME TYPE 2
Parent terms: is a Joubert syndrome; is a cystic kidney disease; is a Eye Abnormalities
Evidence codes: IEA electronic annotation

Associated genes (1):
- tmem216 (transmembrane protein 216): implicated via orthology, IEA based on TMEM216 (Hsa)
